cellular response to nitrosative stress
Homo sapiens, Gene Ontology annotations

Any process that results in a change in state or activity of a cell (in terms of movement, secretion, enzyme production, gene expression, etc.) as a result of a nitrosative stress stimulus. Nitrosative stress is a state often resulting from exposure to high levels of nitric oxide (NO) or the highly reactive oxidant peroxynitrite, which is produced following interaction of NO with superoxide anions.

Identifier: GO:0071500
Parent terms: is a response to nitrosative stress; is a cellular response to chemical stress
Child terms with annotated genes: intrinsic apoptotic signaling pathway in response to nitrosative stress (1)
Aspect: biological process
Evidence codes: IDA direct assay; IEA electronic annotation; IMP mutant phenotype

Genes annotated directly (3):
- ATG5 (autophagy related 5): involved in, IEA
- ATM (ATM serine/threonine kinase): involved in, IDA PMID:23878245
- STOX1 (storkhead box 1): involved in, IMP (occurs in trophoblast cell) PMID:24738702

Further genes annotated to more specific terms (1):
- DDIT3 (DNA damage inducible transcript 3)
